retinal blood vessel morphogenesis
Rattus norvegicus, Gene Ontology annotations

The process whose specific outcome is the progression of a blood vessel of the retina over time, from its formation to the mature structure.

Identifier: GO:0061304
Parent terms: is a blood vessel morphogenesis; is a retina vasculature morphogenesis in camera-type eye
Aspect: biological process
Evidence codes: IEA electronic annotation; ISO sequence orthology; ISS sequence or structural similarity

Genes annotated directly (6):
- Lrp5 (LDL receptor related protein 5): involved in, IEA; ISO
- Cyp1b1 (cytochrome P450, family 1, subfamily b, polypeptide 1): involved in, ISS; ISO
- Fzd4 (frizzled class receptor 4): involved in, IEA; ISO
- Col4a1 (collagen type IV alpha 1 chain): involved in, IEA; ISO
- Ndp (norrin cystine knot growth factor NDP): acts upstream of or within, ISO
- Lama1 (laminin subunit alpha 1): acts upstream of or within, ISO
